# V5L.p

Organism: Caenorhabditis elegans
Source: WormBase anatomy annotations

post-embryonic cell of pedigree V5L.p

Genes expressed here (5):
- mab-5 (Homeobox protein mab-5): WBPaper00053295
- mcm-4 (DNA replication licensing factor mcm-4): WBPaper00037904
- pop-1 (Protein pop-1): WBPaper00004579
- sox-2 (HMG box domain-containing protein;Transcription factor sox-2): WBPaper00047042
- ztf-6 (Zinc finger protein ztf-6): WBPaper00053268

Identifier: WBbt:0007446
Parent terms: is a post-embryonic cell
